Lachancea kluyveri NRRL Y-12651: curated Gene Ontology annotations
Source: UniProt-GOA
Evidence codes: EXP inferred from experiment; ISS sequence or structural similarity

cytochrome-c oxidase activity (molecular function, GO:0004129)
- COX2 (Cytochrome c oxidase subunit 2): enables, ISS
- COX3 (Cytochrome c oxidase subunit 3): enables, ISS

dihydropyrimidinase activity (molecular function, GO:0004157)
- PYD2 (Dihydropyrimidinase): enables, EXP PMID:10656811

glucan exo-1,3-beta-glucosidase activity (molecular function, GO:0004338)
- EXG1 (Glucan 1,3-beta-glucosidase): enables, ISS

mitochondrial inner membrane (cellular component, GO:0005743)
- COX2: located in, ISS
- COX3: located in, ISS

mitochondrion (cellular component, GO:0005739)
- MRM1 (rRNA methyltransferase 1, mitochondrial): located in, ISS
